Organism: Homo sapiens
Source: TFLink, small-scale evidence

Targets (3):
- ODC1 (ornithine decarboxylase 1): electrophoretic mobility shift assay, inferred by curator [HTRI, TRRUST]; PMID 19789310, 29087512, 22900683
- PTEN (phosphatase and tensin homolog): inferred by curator [TRRUST]; PMID 29087512, 17998413
- TERT (telomerase reverse transcriptase): inferred by curator [TRRUST]; PMID 21411498, 29087512, 19912441

Transcription factor: MXD1 (MAX dimerization protein 1)
